# N-acetyllactosaminide beta-1,3-N-acetylglucosaminyltransferase activity

Organism: Sus scrofa
Source: Gene Ontology annotations
Aspect: molecular function
Evidence codes: IBA biological aspect of ancestor; IEA electronic annotation

Catalysis of the reaction: a beta-D-galactosyl-(1->4)-N-acetyl-beta-D-glucosaminyl derivative + UDP-N-acetyl-alpha-D-glucosamine = an N-acetyl-beta-D-glucosaminyl-(1->3)-beta-D-galactosyl-(1->4)-N-acetyl-beta-D-glucosaminyl derivative + H+ + UDP.

Genes annotated directly (6):
- B3GNT2 (UDP-GlcNAc:betaGal beta-1,3-N-acetylglucosaminyltransferase 2): enables, IEA; IBA
- B3GNT3 (UDP-GlcNAc:betaGal beta-1,3-N-acetylglucosaminyltransferase 3): enables, IBA; IEA
- B3GNT4 (UDP-GlcNAc:betaGal beta-1,3-N-acetylglucosaminyltransferase 4): enables, IBA; IEA
- B3GNT7 (UDP-GlcNAc:betaGal beta-1,3-N-acetylglucosaminyltransferase 7): enables, IEA
- B3GNT8 (UDP-GlcNAc:betaGal beta-1,3-N-acetylglucosaminyltransferase 8): enables, IEA
- B4GAT1 (beta-1,4-glucuronyltransferase 1): enables, IEA

Identifier: GO:0008532
Parent terms: is a acetylglucosaminyltransferase activity
